RPL10A
Homo sapiens, miEAA, NPInter mature

microRNAs (3):
hsa-miR-100-5p hsa-miR-324-3p hsa-miR-339-5p
